# Paget disease of bone

Organism: Rattus norvegicus
Source: Rat Genome Database disease ontology annotations
Evidence codes: ISO sequence orthology; ISS sequence or structural similarity

A bone formation disease that has material basis in hyperactive osteoclast which results in abnormal osteoblast bone formation located in skull, located in pelvis, located in vertebral column, located in set of limbs.

Genes annotated directly (12):
- Csf1 (colony stimulating factor 1): ISO from CTD PMID:20436471
- Dcstamp (dendrocyte expressed seven transmembrane protein): ISO from CTD PMID:21623375
- Inpp5d (inositol polyphosphate-5-phosphatase D): ISS from MouseDO
- Nup205 (nucleoporin 205): ISO from CTD PMID:21623375
- Optn (optineurin): ISO from CTD PMID:20436471; ISO PMID:20436471
- Pml (PML nuclear body scaffold): ISO from CTD PMID:21623375
- Rin3 (Ras and Rab interactor 3): ISO from CTD PMID:21623375
- Sqstm1 (sequestosome 1): ISO from CTD; ISO from ClinVar PMID:11473345; ISO PMID:11992264; 1 more
- Tnfrsf11a (TNF receptor superfamily member 11A): ISO PMID:10615125; ISO from CTD PMID:20436471; ISS from MouseDO
- Tnfrsf11b (TNF receptor superfamily member 11B): susceptibility, ISO PMID:12189164
- Vcp (valosin-containing protein): ISO PMID:15034582
- Zfp687 (zinc finger protein 687): ISO from CTD

Further genes annotated to more specific terms (6):
Anxa11 Egf Hnrnpa1 Hnrnpa2b1 Pfn1 Tnf

Identifier: DOID:5408
Synonyms: osseous Paget's disease; osteitis deformans; Paget's bone disease; Paget's disease of bone; Paget disease, bone; Paget disease of bone, familial
Parent terms: is a hyperostosis
Child terms with annotated genes: inclusion body myopathy with Paget disease of bone and frontotemporal dementia (6); Paget disease of bone 7 (1); Paget disease of bone 2 (2); Paget disease of bone 3 (1); Paget disease of bone 5 (1); Paget disease of bone 6 (1)
